GO term: snoRNA guided rRNA 2'-O-methylation
Species: Saccharomyces cerevisiae S288C
Database: Gene Ontology annotations
Description: The posttranscriptional addition of methyl groups to the 2'-oxygen atom of nucleotide residues in an rRNA molecule during ribosome biogenesis using a snoRNA guide that targets the position of methylation.
Identifier: GO:0000452
Parent terms: is a rRNA 2'-O-methylation
Aspect: biological process
Evidence codes: IDA direct assay; IEA electronic annotation

Genes annotated directly (5):
- NOP1 (rRNA methyltransferase NOP1): involved in, IDA PMID:12215523; IEA
- NOP56 (snoRNP complex protein NOP56): involved in, IDA PMID:12215523
- NOP58 (RNA-processing protein NOP58): involved in, IDA PMID:12215523
- SNR40 (ncRNA): involved in, IDA PMID:25653162
- SNU13 (RNA binding protein SNU13): involved in, IDA PMID:12215523

Complexes and other annotated entities (1):
- Box C/D snoRNA-guided RNP methyltransferase complex: involved in, IDA PMID:12215523
